Organism: Homo sapiens
Source: Enrichr library Rummagene signatures
Set type: gene sets mined from supplementary tables of open-access papers
Resource: https://rummagene.com/

Labelled down (88):
FGF10, FZD2, GMEB2, HSBP1, LSM14A, MAF1, MAP3K5, MAVS, MECP2, MED1, MICAL2, MKKS, MNDA, MYBBP1A, NFE2L3, NFKB2, NFXL1, NFYC, NKX6-1, NME1-NME2, NME2, NME2P1, NOS1, NPNT, NR2F6,
ONECUT1, ORC1, OTUD7B, PAWR, PBX1, PDPK1, PDPK2P, PLA2G1B, POM121, POM121B, POM121C, PRKDC, PROX1, PSMB10, PYHIN1, RAB27A, RAF1, RBM39, RBPJ, RBX1, REL, RGS2, RNH1, RPS6KB2, RUVBL2,
S1PR1, SATB1, SF3B4, SFPQ, SIRT6, SLC9A1, SMAD1, SMARCB1, SMARCD3, SMYD3, SNRNP70, SORBS3, SOX8, SRPK1, STK16, SUB1, TADA3, TAF11, TAF6, TAF8, TARBP2, TCF3, TET2, TFAM, TFPT,
TGIF2, THRAP3, TICAM1, TIPARP, TOP1, TRIM62, WDR5, WWC1, XRCC6, YAP1, ZBTB7A, ZMIZ2, ZNF205

Gene list: PMC6547541-13059 2019 1713 MOESM2 ESM.xlsx-PageRank DN-Unnamed 56
Study: PMC6547541
